VAMP8
Homo sapiens, Enrichr library BioPlex 2017

Set type: proteins that physically interact with the named protein or belong to its complex
Resource: http://bioplex.hms.harvard.edu/

Genes (11):
MED21, SYPL1, STX18, STX11, CEP170, STX7, STX6, STX3, STX19, STX12, DTNBP1
